Organism: Homo sapiens
Source: Enrichr library Jensen COMPARTMENTS
Set type: proteins located in a subcellular compartment
Resource: http://compartments.jensenlab.org/

Genes (17):
ACTL6A, BRD8, DMAP1, EP400, EPC1, EPC2, ING3, KAT5, MEAF6, MORF4L1, MORF4L2, MRGBP, MSL3, RUVBL1, RUVBL2, TRRAP, YEATS4

Set: H4 histone acetyltransferase complex
